D-glucuronate transmembrane transporter activity
Homo sapiens, Gene Ontology annotations

Enables the transfer of D-glucuronate, the D-enantiomer of glucuronate, from one side of a membrane to the other.

Identifier: GO:0042880
Parent terms: is a glucuronate transmembrane transporter activity
Aspect: molecular function
Evidence codes: IEA electronic annotation; IMP mutant phenotype

Genes annotated directly (1):
- SLC17A5 (solute carrier family 17 member 5): enables, IMP (occurs in lysosomal membrane) PMID:10581036; IEA
